Organism: Homo sapiens
Source: Enrichr library Rummagene transcription factors
Set type: gene sets mined from supplementary tables of open-access papers
Resource: https://rummagene.com/

Genes (14):
- HLA-DOB (major histocompatibility complex, class II, DO beta)
- CTSE (cathepsin E)
- IRAK2 (interleukin 1 receptor associated kinase 2)
- SEMA4C (semaphorin 4C)
- PLA2G2A (phospholipase A2 group IIA)
- CDK5R1 (cyclin dependent kinase 5 regulatory subunit 1)
- CNP (2',3'-cyclic nucleotide 3' phosphodiesterase)
- KLRK1 (killer cell lectin like receptor K1)
- FLT1 (fms related receptor tyrosine kinase 1)
- KLRC4-KLRK1 (KLRC4-KLRK1 readthrough)
- TNFAIP6 (TNF alpha induced protein 6)
- DEFB123 (defensin beta 123)
- CMTM1 (CKLF like MARVEL transmembrane domain containing 1)
- CBL (Cbl proto-oncogene)

Set: PMC8359015-Table 1.xlsx-Sheet1-NFYA NFYA
Study: PMC8359015
